# decreased 1-phosphatidylinositol-4-phosphate 5-kinase activity

Organism: Schizosaccharomyces pombe
Source: PomBase single-locus phenotype annotations

A molecular function phenotype in which the observed rate of a decreased 1-phosphatidylinositol-4-phosphate 5-kinase activity is decreased.

Genes whose perturbation gives this phenotype (1):
- its3 (1-phosphatidylinositol-4-phosphate 5-kinase): its3-1 (amino_acid_mutation, Not assayed or wild type, cell growth assay) PMID:10950958

Identifier: FYPO:0008039
Parent terms: is a decreased catalytic activity
